positive regulation of establishment or maintenance of cell polarity regulating cell shape
Rattus norvegicus, Gene Ontology annotations

Any process that activates or increases the frequency, rate or extent of establishment or maintenance of cell polarity regulating cell shape.

Identifier: GO:2000771
Parent terms: is a positive regulation of cellular process; is a regulation of establishment or maintenance of cell polarity regulating cell shape
Regulates: positively regulates establishment or maintenance of cell polarity regulating cell shape
Child terms with annotated genes: positive regulation of establishment of cell polarity regulating cell shape (1)
Aspect: biological process
Evidence codes: IMP mutant phenotype

Genes annotated directly (1):
- Kif3a (kinesin family member 3a): involved in, IMP PMID:15048131

Further genes annotated to more specific terms (1):
- Cfl1 (cofilin 1)
